Organism: Xenopus laevis
Source: Alliance of Genome Resources disease annotations
Evidence codes: IEA electronic annotation

Associated genes (2):
- dnal4.S (dynein axonemal light chain 4 S homeolog): implicated via orthology, IEA based on DNAL4 (Hsa)
- dnal4.L (dynein axonemal light chain 4 L homeolog): implicated via orthology, IEA based on DNAL4 (Hsa)

Disease: mirror movements 3
A congenital mirror movement disorder that has material basis in homozygous mutation in the DNAL4 gene on chromosome 22q13.
Identifier: DOID:0070639
Synonyms: MRMV3
Parent terms: is a autosomal recessive disease; is a congenital mirror movement disorder; is a Dyskinesias
